Organism: Mus musculus
Source: Gene Ontology annotations
Aspect: biological process
Evidence codes: IDA direct assay; IMP mutant phenotype

Genes annotated directly (2):
- Gata3 (GATA binding protein 3): acts upstream of or within, IDA PMID:17603486
- Kit (Kit proto-oncogene receptor tyrosine kinase): involved in, IMP PMID:15067126; IMP PMID:16127161

GO term: mast cell differentiation
The process in which a relatively unspecialized myeloid precursor cell acquires the specialized features of a mast cell. A mast cell is a cell that is found in almost all tissues containing numerous basophilic granules and capable of releasing large amounts of histamine and heparin upon activation.
Identifier: GO:0060374
Parent terms: is a myeloid leukocyte differentiation
